PMC8363470-mmc3.xlsx-FigS4-All MIS-C Vs KD CoV-2--Monocytes cDCs pDCs AR
Homo sapiens, Enrichr library Rummagene transcription factors

Study: PMC8363470
Set type: gene sets mined from supplementary tables of open-access papers
Resource: https://rummagene.com/

Genes (264):
AAK1, ACTR2, ADD3, ADM, AIF1, ALOX5AP, ANGPTL4, ARF6, ARHGAP27, ARL4A, ARPC5, ARRDC3, ASAH1, ASPH, ATP13A3, ATP5ME, BHLHE40, BID, BNIP3, BNIP3L, BTG1, BTG2, BZW1, C5AR2, CALM2,
CAPNS1, CBX6, CCL2, CCL7, CD300E, CD4, CD63, CD74, CD83, CD84, CD93, CELF2, CLU, CRIP1, CSTB, CTSB, CTSD, CTSL, CTSV, CXCL1, CXCL2, CXCL3, CXCR4, CYP1B1, CYRIB,
CYTH4, DDIT4, DENND3, DHRS3, DUSP1, EGR1, EIF1AX, EIF1AY, EIF2S3, EIF2S3B, EIF4A1, EIF5A, EIF5AL1, ELL, ENG, EPB41L3, EREG, ERO1A, ETV6, EZR, FABP5, FABP5P3, FAM162A, FAM20C, FCGRT,
FCN1, FCN2, FGL2, FLNB, FOS, FOSB, FTH1, FUCA1, FUS, G0S2, GADD45B, GADD45GIP1, GAS7, GIMAP4, GLUL, GNA15, GPR183, H2AC25, H3-3A, H3-5, HADHB, HBA1, HBA2, HBB, HBD,
HBEGF, HIC1, HILPDA, HIPK2, HK2, HLA-DMA, HLA-DQA1, HLA-DQA2, HLA-DQB1, HLA-DQB2, HLA-DRA, HLA-DRB1, HLA-DRB3, HLA-DRB4, HLA-DRB5, HMGB2, HSBP1, ICAM1, ID2, IER2, IFI44L, IFITM2, IFITM3, IL1B, IL1RN,
ISG15, ITGA4, ITGAX, JMJD1C, JUN, JUNB, JUND, KDM6B, KLF4, LDHA, LGALS1, LGALS2, LILRA1, LILRA2, LILRA3, LILRA4, LILRA5, LILRA6, LILRB1, LILRB2, LILRB5, LITAF, LSP1, LY6E, LYN,
MARCKS, MEF2C, MNDA, MSR1, MT-ATP6, MT-CYB, MX1, MX2, MXI1, MYLIP, NABP1, NCOA3, NCOA4, NDRG1, NDUFB1, NFKB2, NFKBIA, NFKBIZ, NGLY1, NLRP3, NOTCH1, NOTCH2, NXT1, P4HA1, PDK1,
PFKFB3, PGAM1, PGAM4, PGD, PHACTR1, PHLDA1, PIM3, PLAC8, PLAUR, PLIN2, PLK3, PNRC1, PPBP, PPP1R10, PPP1R15A, PPP2R5C, PTGER2, PTGS2, PTPN6, PYHIN1, RAB31, RASGEF1B, RETN, RGCC, RIPOR2,
RLF, RNASET2, RNF213, RNF24, RNMT, RPL37, RPL37A, RPL37AP8, RPS21, RPS26, RPS26P11, RPS28, RPS29, RPS4X, RUNX3, S100A6, S100A8, SAMSN1, SAT1, SDC2, SEC62, SEMA6B, SERPINB2, SGK1, SLA,
SLC11A1, SLC2A14, SLC2A3, SLC44A1, SMIM3, SOD2, SP100, STAT1, STK24, SULF2, SYK, TAOK1, TCOF1, TGFBR2, THBS1, TIPARP, TMEM123, TMEM170B, TMEM176B, TNFAIP3, TOP1MT, TPI1, TRIP12, TXNIP, UBC,
UGCG, UTY, VDAC1, VDAC2, VEGFA, VMP1, VOPP1, WARS1, XAF1, ZFP36, ZFP36L1, ZNF292, ZNF395, ZNF503
